Organism: Caenorhabditis elegans
Source: WormEnrichr library Anatomic Associations WormBase 2018
Set type: genes associated with an anatomical structure

Genes (37):
- pdfr-1 (Calcitonin receptor-like protein 1)
- tyra-3 (G-protein coupled receptors family 1 profile domain-containing protein)
- jbts-14 (Transmembrane protein 237 homolog)
- daf-7 (Dauer larva development regulatory growth factor daf-7)
- unc-5 (Netrin receptor unc-5)
- che-13 (Intraflagellar transport protein che-13)
- unc-103 (Cyclic nucleotide-binding domain-containing protein;Potassium voltage-gated channel unc-103)
- tub-1 (Tubby protein homolog 1)
- che-2 (WD_REPEATS_REGION domain-containing protein)
- arl-6 (ADP-ribosylation factor-like protein 6)
- mapk-15 (Mitogen-activated protein kinase 15)
- C33A12.4 (TFIP11)
- sox-3 (Transcription factor sox-3)
- tbb-4 (Tubulin beta-4 chain)
- efhc-1 (DM10 domain-containing protein)
- npr-1 (Neuropeptide receptor npr-1)
- dhc-3 (Dynein Heavy Chain)
- dyrb-1 (Dynein light chain roadblock)
- bbs-5 (BBSome complex member bbs-5)
- nphp-4 (uncharacterized protein)
- pcrg-1 (Parkin coregulated gene protein homolog)
- trpa-1 (Ion transport domain-containing protein;Transient receptor potential cation channel subfamily A member 1 homolog)
- atat-2 (Alpha-tubulin N-acetyltransferase 2)
- dylt-2 (Tctex1 domain-containing protein 2)
- goa-1 (Guanine nucleotide-binding protein G(o) subunit alpha)
- eat-4 (Major facilitator superfamily (MFS) profile domain-containing protein;putative vesicular glutamate transporter eat-4)
- clc-6 (Clc-like protein)
- dyla-1 (DYnein Light chain, Axonemal p28 type)
- ocr-4 (Ion transport domain-containing protein)
- osm-9 (Ion transport domain-containing protein)
- tba-9 (Tubulin alpha chain)
- egl-43 (Zinc finger protein egl-43)
- npr-2 (G-protein coupled receptors family 1 profile domain-containing protein)
- eat-20 (Abnormal pharyngeal pumping eat-20)
- arl-13 (ADP-ribosylation factor-like protein 13B)
- nphp-1 (Nephrocystin-1-like protein)
- osm-5 (Intraflagellar transport protein 88 homolog)

Gene set: OLQVR(WBbt:0004431)
